Organism: Rattus norvegicus
Source: miEAA, miRTarBase mature

microRNAs (1):
rno-miR-133a-3p

microRNA set: Kcnk3
